galactose metabolic process
Danio rerio, Gene Ontology annotations

The chemical reactions and pathways involving galactose, the aldohexose galacto-hexose. D-galactose is widely distributed in combined form in plants, animals and microorganisms as a constituent of oligo- and polysaccharides; it also occurs in galactolipids and as its glucoside in lactose and melibiose.

Identifier: GO:0006012
Synonyms: galactose metabolism
Parent terms: is a hexose metabolic process
Child terms with annotated genes: galactose catabolic process (4)
Aspect: biological process
Evidence codes: IBA biological aspect of ancestor; IEA electronic annotation

Genes annotated directly (3):
- galk2 (galactokinase 2): involved in, IEA; IBA
- galt (galactose-1-phosphate uridylyltransferase): involved in, IEA
- gale (UDP-galactose-4-epimerase): involved in, IEA

Further genes annotated to more specific terms (2):
- si:dkey-224e22.2 (si:dkey-224e22.2)
- glb1l (galactosidase, beta 1 like)
